# Rhabdomyolysis and Metabolic Myopathy

Organism: Homo sapiens
Source: PanelApp Australia gene panels (green: diagnostic grade; amber: borderline; red: low evidence)

This panel contains genes that cause conditions where rhabdomyolysis, exercise intolerance, and metabolic myopathy are a presenting or prominent feature. It was developed and maintained by the Royal Melbourne Hospital. It is a consensus panel used by VCGS. Depending on the clinical features present, consider applying additional panels such as Mitochondrial Disorders or the Myopathy Superpanel. This panel has been compared against the Genomics England PanelApp 'Rhabdomyolysis and metabolic muscle disorders' panel V1.42 on 8/10/2020, with all discrepancies resolved and reciprocal feedback provided to Genomics England.

Genes on the panel (124):
- AARS2 (alanyl-tRNA synthetase 2, mitochondrial): green, (biallelic; Combined oxidative phosphorylation deficiency 8 MIM#614096) PMID:21549344 PMID:25058219
- ABHD5 (abhydrolase domain containing 5, lysophosphatidic acid acyltransferase): green, (biallelic; Dorfman-Chanarin disease MONDO:0010155) PMID:31883530
- ACAD9 (acyl-CoA dehydrogenase family member 9): green, (biallelic; Mitochondrial complex I deficiency due to ACAD9 deficiency 611126) PMID:30025539
- ACADM (acyl-CoA dehydrogenase medium chain): green, (biallelic; Acyl-CoA dehydrogenase, medium chain, deficiency of 201450; Rhabdomyolysis)
- ACADVL (acyl-CoA dehydrogenase very long chain): green, (biallelic; VLCAD deficiency 201475) PMID:9546340 PMID:24263034
- AGK (acylglycerol kinase): green, (biallelic; Sengers Syndrome (MIM#212350; MONDO:0008922)) PMID:22284826
- AGL (amylo-alpha-1,6-glucosidase and 4-alpha-glucanotransferase): green, (biallelic; Glycogen storage disease IIIa 232400; Glycogen storage disease IIIb 232400) PMID:20301788
- AHCY (adenosylhomocysteinase): green, (biallelic; Hypermethioninemia with deficiency of S-adenosylhomocysteine hydrolase MIM#613752) PMID:28779239 PMID:15024124
- AIFM1 (apoptosis inducing factor mitochondria associated 1): green, (x-linked; Combined oxidative phosphorylation deficiency 6 (COXPD6) (MIM#300816); Encephalamyopathy, Mitochondrial, X-Linked) PMID:20362274 PMID:22019070
- ALDOA (aldolase, fructose-bisphosphate A): green, (biallelic; Glycogen storage disease XII 611881) PMID:8598869 PMID:25392908
- AMACR (alpha-methylacyl-CoA racemase): red, (biallelic; rhabdomyolysis) PMID:20921516
- AMPD1 (adenosine monophosphate deaminase 1): red, (biallelic; Myopathy due to myoadenylate deaminase deficiency 615511; Rhabdomyolysis)
- ANO5 (anoctamin 5): green, (biallelic; Miyoshi muscular dystrophy 3 613319; Muscular dystrophy, limb-girdle, type 2L 611307) PMID:23193613
- ASPH (aspartate beta-hydroxylase): amber, (monoallelic; Exertional heat illness; malignant hyperthermia susceptibility, MONDO:0018493, ASPH-related) PMID:35697689
- ATP2A1 (ATPase sarcoplasmic/endoplasmic reticulum Ca2+ transporting 1): green, (biallelic; Brody myopathy, MIM# 601003) PMID:32040565
- ATP2A2 (ATPase sarcoplasmic/endoplasmic reticulum Ca2+ transporting 2): amber, (monoallelic; Congenital myopathy, MONDO:0019952, ATP2A2-related; {Rhabdomyolysis, susceptibility to, 2}, MIM# 621236) PMID:39970126
- C1QBP (complement C1q binding protein): green, (biallelic; Progressive external opthalmoplegia; mitochondrial myopathy) PMID:32652806 PMID:28942965
- CACNA1S (calcium voltage-gated channel subunit alpha1 S): green, (monoallelic; {Malignant hyperthermia susceptibility 5}, 601887) PMID:20301325 PMID:28011884
- CASQ1 (calsequestrin 1): green, (monoallelic; Myopathy, vacuolar, with CASQ1 aggregates MIM#616231) PMID:30258016
- CAV3 (caveolin 3): green, (both monoallelic and biallelic; Muscular dystrophy, limb-girdle, type IC 607801; Rippling muscle disease 606072)
- CHCHD10 (coiled-coil-helix-coiled-coil-helix domain containing 10): green, (monoallelic; autosomal dominant mitochondrial myopathy with exercise intolerance MONDO:0014532) PMID:30874923 PMID:29112723
- CHKB (choline kinase beta): amber, (biallelic; megaconial type congenital muscular dystrophy MONDO:0011246; recurrent rhabdomyolysis) PMID:26782016 PMID:37011121
- COL4A1 (collagen type IV alpha 1 chain): red, (monoallelic; Recurrent rhabdomyolysis; infections) PMID:31540749
- COQ8A (coenzyme Q8A): green, (biallelic; Coenzyme Q10 deficiency, primary, 4 MIM#612016) PMID:32337771
- CPT2 (carnitine palmitoyltransferase 2): green, (biallelic; CPT II deficiency, myopathic, stress-induced (exercise intolerance and rhabdomyolysis, late onset) 255110)
- DGUOK (deoxyguanosine kinase): green, (biallelic; Mitochondrial DNA depletion syndrome 3 (hepatocerebral type), MIM# 251880; Portal hypertension, noncirrhotic, 1, MIM# 617068) PMID:11687800 PMID:12874104
- DMD (dystrophin): green, (x-linked; Becker muscular dystrophy 300376) PMID:20301298
- DNA2 (DNA replication helicase/nuclease 2): green, (monoallelic; Progressive external ophthalmoplegia with mitochondrial DNA deletions, autosomal dominant 6 MIM#615156) PMID:31636600 PMID:23352259
- DTNA (dystrobrevin alpha): green, (monoallelic; Muscular dystrophy, MONDO:0020121, DTNA-related)
- DYSF (dysferlin): green, (biallelic; Muscular dystrophy, limb-girdle, type 2B 253601; Myopathy, distal, with anterior tibial onset  606768) PMID:32978841 PMID:27602406
- ENO3 (enolase 3): green, (biallelic; Glycogen storage disease XIII 612932) PMID:11506403 PMID:31741825
- ETFA (electron transfer flavoprotein subunit alpha): green, (biallelic; Glutaric acidemia IIA 231680) PMID:21347544 PMID:1430199
- ETFB (electron transfer flavoprotein subunit beta): amber, (biallelic; Glutaric acidemia IIB 231680) PMID:12815589 PMID:7912128
- ETFDH (electron transfer flavoprotein dehydrogenase): green, (biallelic; Glutaric acidemia IIC 231680) PMID:17412732 PMID:27038534
- FASTKD2 (FASTK mitochondrial RNA regulator 2): green, (biallelic; Combined oxidative phosphorylation deficiency 44 (MIM#618855)) PMID:31944455 PMID:18771761
- FDX2 (ferredoxin 2): green, (biallelic; Mitochondrial myopathy, episodic, with optic atrophy and reversible leukoencephalopathy MIM#251900) PMID:24281368 PMID:30010796
- FKRP (fukutin related protein): green, (biallelic; Muscular dystrophy-dystroglycanopathy (limb-girdle), type C, 5 607155) PMID:27602406 PMID:11592034
- FKTN (fukutin): red, (biallelic; Muscular dystrophy-dystroglycanopathy (congenital with brain and eye anomalies), type A, 4 253800; Fukuyama congenital muscular dystrophy)
- FLAD1 (flavin adenine dinucleotide synthetase 1): green, (biallelic; Lipid storage myopathy due to flavin adenine dinucleotide synthetase deficiency MIM#255100) PMID:34454814 PMID:34718578
- GAA (alpha glucosidase): green, (biallelic; Glycogen storage disease II (MIM#232300)) PMID:25103075 PMID:27365701
- GBE1 (1,4-alpha-glucan branching enzyme 1): green, (biallelic; Glycogen storage disease IV, MIM# 232500; Polyglucosan body disease, adult form MIM#263570) PMID:8613547 PMID:20301758
- GFER (growth factor, augmenter of liver regeneration): green, (biallelic; Myopathy, mitochondrial progressive, with congenital cataract and developmental delay (MIM#613076)) PMID:28155230 PMID:19409522
- GMPPB (GDP-mannose pyrophosphorylase B): green, (biallelic; Muscular dystrophy-dystroglycanopathy (limb-girdle), type C, 14	MIM#615352; Limb myalgia) PMID:28456886 PMID:27874200
- GUK1 (guanylate kinase 1): green, (biallelic; Mitochondrial DNA depletion syndrome 21, MIM# 621071) PMID:39230499
- GYG1 (glycogenin 1): green, (biallelic; ?Glycogen storage disease XV 613507; Polyglucosan body myopathy 2 616199) PMID:25272951 PMID:26652229
- GYS1 (glycogen synthase 1): green, (biallelic; Glycogen storage disease 0, muscle 611556) PMID:17928598 PMID:19699667
- HADHA (hydroxyacyl-CoA dehydrogenase trifunctional multienzyme complex subunit alpha): green, (biallelic; LCHAD deficiency MIM#609016; Trifunctional protein deficiency MIM#609015) PMID:25778941 PMID:7811722
- HADHB (hydroxyacyl-CoA dehydrogenase trifunctional multienzyme complex subunit beta): green, (biallelic; Trifunctional protein deficiency MIM#609015) PMID:25778941 PMID:30682426
- HMBS (hydroxymethylbilane synthase): green, (monoallelic; Porphyria, acute intermittent MIM#176000) PMID:25389600 PMID:18647325
- ISCU (iron-sulfur cluster assembly enzyme): green, (biallelic; Myopathy with lactic acidosis, hereditary, MIM# 255125) PMID:29079705 PMID:18304497
- KCNJ11 (potassium inwardly rectifying channel subfamily J member 11): red, (biallelic; Hyperinsulinemic hypoglycemia, familial, 2 MIM#601820)
- LAMP2 (lysosome associated membrane protein 2): green, (x-linked; Danon disease, MIM# 300257; MONDO:0010281)
- LDHA (lactate dehydrogenase A): green, (biallelic; Glycogen storage disease XI, MIM# 612933) PMID:2334430 PMID:1959923
- LPIN1 (lipin 1): green, (biallelic; Myoglobinuria, acute recurrent, autosomal recessive        268200) PMID:22481384 PMID:28649549
- MAN2B1 (mannosidase alpha class 2B member 1): green, (biallelic; Alpha-mannosidosis MONDO:0009561) PMID:20301570
- MGME1 (mitochondrial genome maintenance exonuclease 1): green, (biallelic; mitochondrial DNA depletion syndrome 11 MONDO:0014039) PMID:23313956 PMID:29572490
- MLIP (muscular LMNA interacting protein): green, (biallelic; Myopathy with myalgia, increased serum creatine kinase, and with or without episodic rhabdomyolysis, MIM# 620138) PMID:34581780
- MT-CO3 (mitochondrially encoded cytochrome c oxidase III): green, (mitochondrial; Mitochondrial disease MONDO:0044970, MT-CO3-related) PMID:20525945 PMID:11063732
- MT-ND5 (mitochondrially encoded NADH dehydrogenase 5): green, (mitochondrial; Mitochondrial disease (MONDO:0044970), MT-ND5-related) PMID:17400793 PMID:11938446
- MT-RNR2 (mitochondrially encoded 16S RNA): red, (mitochondrial; mitochondrial disease MONDO:0044970, MT-RNR2-related) PMID:29233888 PMID:17761147
- MT-TA (mitochondrially encoded tRNA alanine): green, (mitochondrial; Mitochondrial disease (MONDO:0044970), MT-TA-related) PMID:11715067 PMID:17825557
- MT-TC (mitochondrially encoded tRNA cysteine): amber, (mitochondrial; Mitochondrial disease (MONDO:0044970), MT-TC-related) PMID:8829635 PMID:9185178
- MT-TD (mitochondrially encoded tRNA aspartic acid): green, (mitochondrial; Mitochondrial disease (MONDO:0044970), MT-TD-related) PMID:9811342 PMID:10488907
- MT-TE (mitochondrially encoded tRNA glutamic acid): green, (mitochondrial; Mitochondrial disease (MONDO:0044970), MT-TE-related) PMID:8155739 PMID:21194154
- MT-TF (mitochondrially encoded tRNA phenylalanine): green, (mitochondrial; Mitochondrial disease (MONDO:0044970), MT-TF-related) PMID:14659412 PMID:9771776
- MT-TG (mitochondrially encoded tRNA glycine): green, (mitochondrial; Mitochondrial disease (MONDO:0044970), MT-TG-related) PMID:8079988 PMID:9199564
- MT-TL2 (mitochondrially encoded tRNA leucine 2 (CUN)): green, (mitochondrial; Mitochondrial disease (MONDO:0044970), MT-TL2-related) PMID:8923013 PMID:12398839
- MT-TM (mitochondrially encoded tRNA methionine): green, (mitochondrial; mitochondrial disease (MONDO:0044970), MT-TM-related) PMID:9633749 PMID:24711008
- MT-TP (mitochondrially encoded tRNA proline): green, (mitochondrial; Mitochondrial disease (MONDO:0044970), MT-TP-related) PMID:7689388 PMID:11196116
- MT-TQ (mitochondrially encoded tRNA glutamine): amber, (mitochondrial; Mitochondrial disease (MONDO:0044970), MT-TQ-related) PMID:11171912 PMID:10996779
- MT-TR (mitochondrially encoded tRNA arginine): green, (mitochondrial; mitochondrial disease (MONDO:0044970), MT-TR-related) PMID:15286228 PMID:17588757
- MT-TS1 (mitochondrially encoded tRNA serine 1 (UCN)): green, (mitochondrial; Mitochondrial disease (MONDO:0044970), MT-TS1-related) PMID:7669057 PMID:9778262
- MT-TT (mitochondrially encoded tRNA threonine): green, (mitochondrial; Mitochondrial disease (MONDO:0044970), MT-TT-related) PMID:32083134 PMID:8769114
- MT-TV (mitochondrially encoded tRNA valine): green, (mitochondrial; Mitochondrial disease (MONDO:0044970), MT-TV-related) PMID:9450773 PMID:12056939
- MT-TY (mitochondrially encoded tRNA tyrosine): green, (mitochondrial; Mitochondrial disease (MONDO:0044970), MT-TY-related) PMID:11071502 PMID:11756614
- MYH1 (myosin heavy chain 1): red, (biallelic; rhabdomyolysis, MONDO:0005290) PMID:33755318
- MYH3 (myosin heavy chain 3): red, (monoallelic; paresthesia; rhabdomyolysis) PMID:28779239
- OBSCN (obscurin, cytoskeletal calmodulin and titin-interacting RhoGEF): green, (biallelic; Rhabdomyolysis, MONDO:0005290, OBSCN-related)
- OPA1 (OPA1 mitochondrial dynamin like GTPase): green, (monoallelic; optic atrophy with or without deafness, ophthalmoplegia, myopathy, ataxia, and neuropathy MONDO:0007429) PMID:30165240 PMID:20301426
- PACSIN3 (protein kinase C and casein kinase substrate in neurons 3): amber, (biallelic; Congenital myopathy 27, MIM# 621343) PMID:38637313
- PFKM (phosphofructokinase, muscle): green, (biallelic; Glycogen storage disease VII, MIM# 232800) PMID:2140573 PMID:8444874
- PGAM2 (phosphoglycerate mutase 2): green, (biallelic; Glycogen storage disease X, MIM# 261670) PMID:8447317 PMID:34237446
- PGK1 (phosphoglycerate kinase 1): green, (x-linked; Phosphoglycerate kinase 1 deficiency 300653; MONDO:0010392) PMID:6933565 PMID:1547346
- PGM1 (phosphoglucomutase 1): green, (biallelic; Congenital disorder of glycosylation, type It, MIM# 614921) PMID:31563034 PMID:26303607
- PHKA1 (phosphorylase kinase regulatory subunit alpha 1): green, (x-linked; Muscle glycogenosis, MIM# 300559) PMID:7874115 PMID:12825073
- PHKB (phosphorylase kinase regulatory subunit beta): red, (biallelic; Phosphorylase kinase deficiency of liver and muscle, autosomal recessive 261750) PMID:9215682 PMID:30397902
- PNPLA2 (patatin like domain 2, triacylglycerol lipase): green, (biallelic; Neutral lipid storage disease with myopathy	MIM#610717) PMID:18952067 PMID:25287355
- POLG (DNA polymerase gamma, catalytic subunit): green, (both monoallelic and biallelic; Mitochondrial DNA depletion syndrome 4B (MNGIE type) 613662; Mitochondrial recessive ataxia syndrome (includes SANDO and SCAE) 607459) PMID:30451971
- POLG2 (DNA polymerase gamma 2, accessory subunit): green, (monoallelic; Progressive external ophthalmoplegia with mitochondrial DNA deletions, autosomal dominant 4, MIM# 610131) PMID:16685652 PMID:21555342
- PRKAG2 (protein kinase AMP-activated non-catalytic subunit gamma 2): green, (monoallelic; Wolff-Parkinson-White syndrome        194200; Cardiomyopathy, hypertrophic 6        600858) PMID:15766830 PMID:31049239
- PUS1 (pseudouridine synthase 1): green, (biallelic; myopathy, lactic acidosis, and sideroblastic anemia 1 MONDO:0024553) PMID:25227147 PMID:17056637
- PYGM (glycogen phosphorylase, muscle associated): green, (biallelic; Glycogen storage disease V McArdle disease 232600 AR) PMID:32386344
- RBCK1 (RANBP2-type and C3HC4-type zinc finger containing 1): green, (biallelic; Polyglucosan body myopathy 1 with or without immunodeficiency 615895) PMID:29260357 PMID:29695863
- RMND1 (required for meiotic nuclear division 1 homolog): green, (biallelic; Combined oxidative phosphorylation defect type 11 MONDO:0013969) PMID:23022099 PMID:25604853
- RRM2B (ribonucleotide reductase regulatory TP53 inducible subunit M2B): green, (both monoallelic and biallelic; Mitochondrial DNA depletion syndrome 8A (encephalomyopathic type with renal tubulopathy), 612075; Mitochondrial DNA depletion syndrome 8B (MNGIE type), 612075) PMID:32827185 PMID:24741716
- RYR1 (ryanodine receptor 1): green, (both monoallelic and biallelic; {Malignant hyperthermia susceptibility 1}, 145600; Central core disease, 117000) PMID:20301325 PMID:23553484
- SCN4A (sodium voltage-gated channel alpha subunit 4): green, (both monoallelic and biallelic; Paramyotonia congenita, 168300; Myotonia congenita, atypical, acetazolamide-responsive, 608390) PMID:23801527 PMID:28779239
- SCO2 (synthesis of cytochrome C oxidase 2): green, (biallelic; cardioencephalomyopathy, fatal infantile, due to cytochrome c oxidase deficiency 1 MONDO:0011451) PMID:23719228
- SGCA (sarcoglycan alpha): green, (biallelic; Muscular dystrophy, limb-girdle, autosomal recessive 3 MIM#608099) PMID:27297959 PMID:26453141
- SIL1 (SIL1 nucleotide exchange factor): green, (biallelic; Marinesco-Sjogren syndrome 248800)
- SLC22A5 (solute carrier family 22 member 5): green, (biallelic; Carnitine deficiency, systemic primary 212140) PMID:9916797 PMID:10072434
- SLC25A20 (solute carrier family 25 member 20): green, (biallelic; Carnitine-acylcarnitine translocase deficiency MIM#212138) PMID:24088670
- SLC25A32 (solute carrier family 25 member 32): green, (biallelic; Exercise intolerance, riboflavin-responsive MONDO:0014795) PMID:26933868 PMID:35727412
- SLC25A4 (solute carrier family 25 member 4): green, (biallelic; Mitochondrial DNA depletion syndrome 12B (cardiomyopathic type) AR MIM#615418) PMID:28823815
- SLC52A1 (solute carrier family 52 member 1): amber, (monoallelic; Maternal riboflavin deficiency	MONDO:0014013) PMID:37510312 PMID:29122468
- SLC52A2 (solute carrier family 52 member 2): green, (biallelic; Brown-Vialetto-van Laere syndrome 2 MONDO:0013867) PMID:29193829 PMID:31868069
- SLC52A3 (solute carrier family 52 member 3): green, (biallelic; Brown-Vialetto-van Laere syndrome 1 MONDO:0024537) PMID:29193829 PMID:31868069
- SMDT1 (single-pass membrane protein with aspartate rich tail 1): amber, (biallelic; Mitochondrial disease, MONDO:0044970, SMDT1-related) PMID:37454773
- SUCLA2 (succinate-CoA ligase ADP-forming subunit beta): green, (biallelic; Mitochondrial DNA depletion syndrome 5 (encephalomyopathic with or without methylmalonic aciduria) 612073) PMID:15877282 PMID:17287286
- SUCLG1 (succinate-CoA ligase GDP/ADP-forming subunit alpha): green, (biallelic; mitochondrial DNA depletion syndrome 9 MONDO:0009504) PMID:30560055 PMID:29217198
- TAFAZZIN (tafazzin, phospholipid-lysophospholipid transacylase): green, (x-linked; Barth syndrome MIM#302060) PMID:26845103
- TAMM41 (TAM41 mitochondrial translocator assembly and maintenance homolog): green, (biallelic; Combined oxidative phosphorylation deficiency-56 (COXPD56), MIM#620139) PMID:35321494 PMID:29253589
- TANGO2 (transport and golgi organization 2 homolog): green, (biallelic; Metabolic encephalomyopathic crises, recurrent, with rhabdomyolysis, cardiac arrhythmias, and neurodegeneration, 616878) PMID:26805781
- TK2 (thymidine kinase 2): green, (biallelic; Mitochondrial DNA depletion syndrome 2 (myopathic type), 609560) PMID:33457207
- TMEM126B (transmembrane protein 126B): green, (biallelic; mitochondrial complex 1 deficiency, nuclear type 29 MONDO:0032633) PMID:27374774 PMID:27374773
- TNNT1 (troponin T1, slow skeletal type): amber, (biallelic; Nemaline myopathy 5, Amish type	MIM#605355) PMID:31970803
- TRAPPC2L (trafficking protein particle complex subunit 2L): red, (biallelic; Encephalopathy, progressive, early-onset, with episodic rhabdomyolysis, 618331) PMID:30120216 PMID:32843486
- TRPV1 (transient receptor potential cation channel subfamily V member 1): amber, (monoallelic; Exertional heat stroke; rhabdomyolysis) PMID:32471784
- TSEN54 (tRNA splicing endonuclease subunit 54): red, (biallelic; ?Pontocerebellar hypoplasia type 5 610204; Pontocerebellar hypoplasia type 4 225753) PMID:23177318
- TSFM (Ts translation elongation factor, mitochondrial): green, (biallelic; Combined oxidative phosphorylation deficiency 3 610505) PMID:31267352 PMID:17033963
- TTN (titin): red, (biallelic; Congenital titinopathy; exercise intolerance) PMID:31353864
- TWNK (twinkle mtDNA helicase): green, (monoallelic; Progressive external ophthalmoplegia with mitochondrial DNA deletions, autosomal dominant 3 MIM#609286) PMID:20880070
- TYMP (thymidine phosphorylase): red, (biallelic; Mitochondrial DNA depletion syndrome 5 (encephalomyopathic with or without methylmalonic aciduria) 612073) PMID:24199812
- YARS2 (tyrosyl-tRNA synthetase 2): green, (biallelic; Myopathy, lactic acidosis, and sideroblastic anemia 2 MIM#613561) PMID:28395030

Parent terms: is a Neurology and neurodevelopmental disorders
